# Abraxas1

Organism: Mus musculus
Source: miEAA, miRTarBase mature

microRNAs (2):
mmu-miR-1192, mmu-miR-495-3p
